# negative regulation of RNA splicing

Organism: Mus musculus
Source: Gene Ontology annotations
Aspect: biological process
Evidence codes: IEA electronic annotation; IMP mutant phenotype; ISO sequence orthology; ISS sequence or structural similarity

Any process that stops, prevents, or reduces the frequency, rate or extent of RNA splicing.

Genes annotated directly (7):
- Tmbim6 (transmembrane BAX inhibitor motif containing 6): involved in, IMP (has input Xbp1) PMID:19328063; IEA; ISO
- Rps13 (ribosomal protein S13): involved in, IEA; ISO
- Akt2 (Akt serine/threonine kinase 2): involved in, ISO
- Angel2 (angel homolog 2): involved in, ISS; IEA; ISO
- Ptbp3 (polypyrimidine tract binding protein 3): involved in, IEA; ISO
- Ptbp2 (polypyrimidine tract binding protein 2): involved in, ISO; IEA
- Ptbp1 (polypyrimidine tract binding protein 1): involved in, IEA; ISO

Further genes annotated to more specific terms (24):
- Acin1 (apoptotic chromatin condensation inducer 1)
- Akr1c6 (aldo-keto reductase family 1, member C6)
- C1qbp (complement component 1, q subcomponent binding protein)
- Celf4 (CUGBP, Elav-like family member 4)
- Dyrk1a (dual-specificity tyrosine phosphorylation regulated kinase 1a)
- Hnrnpa2b1 (heterogeneous nuclear ribonucleoprotein A2/B1)
- Hnrnpk (heterogeneous nuclear ribonucleoprotein K)
- Hnrnpl (heterogeneous nuclear ribonucleoprotein L)
- Npm1 (nucleophosmin 1)
- Pcbp4 (poly(rC) binding protein 4)
- Rbm10 (RNA binding motif protein 10)
- Rbm20 (RNA binding motif protein 20)
- Rbm42 (RNA binding motif protein 42)
- Rbmxl1 (RNA binding motif protein, X-linked like-1)
- Rnps1 (RNA binding protein with serine rich domain 1)
- Sap18 (Sin3A-associated polypeptide 18)
- Sfswap (splicing factor SWAP)
- Srsf10 (serine and arginine-rich splicing factor 10)
- Srsf4 (serine and arginine-rich splicing factor 4)
- Srsf6 (serine and arginine-rich splicing factor 6)
- Srsf7 (serine and arginine-rich splicing factor 7)
- Srsf9 (serine and arginine-rich splicing factor 9)
- Tra2b (transformer 2 beta)
- U2af2 (U2 small nuclear ribonucleoprotein auxiliary factor (U2AF) 2)

Identifier: GO:0033119
Parent terms: is a negative regulation of gene expression; is a regulation of RNA splicing
Regulates: negatively regulates RNA splicing
Child terms with annotated genes: negative regulation of mRNA splicing, via spliceosome (26)
